intralumenal vesicle formation
Homo sapiens, Gene Ontology annotations

The invagination of the endosome membrane and resulting formation of a vesicle within the lumen of the endosome.

Identifier: GO:0070676
Synonyms: endosome membrane budding
Parent terms: is a vesicle budding from membrane; is a endosome organization
Aspect: biological process
Evidence codes: IMP mutant phenotype

Genes annotated directly (2):
- SNX3 (sorting nexin 3): involved in, IMP PMID:18767904
- RILP (Rab interacting lysosomal protein): involved in, IMP (occurs in late endosome) PMID:17959629
